Organism: Homo sapiens
Source: DisGeNET, all sources
Class: Disease or Syndrome

Score 0.1 to 0.3 (3):
- ACAN (aggrecan)
- SMAD3 (SMAD family member 3)
- ORC1 (origin recognition complex subunit 1)

Score below 0.1, mostly text-mined (19):
SLC1A1 COMT BDNF COL9A2 MMP13 TPSG1 ALCAM CD34 FGFR3 MCAM MMP3 PIP SLC6A4 TNF TYMS SGCE ARHGEF2 PYCARD DLGAP3

Disease: Osteochondritis Dissecans
UMLS: C0029421
